microRNA set: NONHSAG016666
Species: Homo sapiens
Database: miEAA, NPInter mature

microRNAs (6):
hsa-miR-1197 hsa-miR-217-5p hsa-miR-3167 hsa-miR-329-3p hsa-miR-362-5p hsa-miR-876-5p
